Organism: Mus musculus
Source: miEAA, miRPathDB GO Cellular component mature

microRNAs (1):
- mmu-miR-615-5p

microRNA set: late endosome
